Organism: Homo sapiens
Source: DisGeNET, all sources
Class: Neoplastic Process

Score 0.3 or more (52):
CDKN2A, IKZF1, NBN, ABL1, BCR, RUNX1, CEBPE, NQO1, ETV6, FLT3, KMT2A, MTHFR, PAX5, ABCB1, TCF3, TP53, XRCC1, CRLF2, ARID5B, TAL1, SLC19A1, MTRR, NAT2, HLF, NOTCH1,
CYP2E1, FPGS, NT5C2, CASP8, P2RY8, EPHX1, ERG, NUP214, RB1, NSD2, FBXW7, PAG1, DUX4, CDK6, HOXD4, IDH1, IKZF3, ARNT, CYP1A2, CYP1B1, CYP2C8, GNB1, HCK, TAL2, VPREB1,
IKZF2, PRDM14

Score 0.1 to 0.3 (38):
- ASNS (asparagine synthetase (glutamine-hydrolyzing))
- BCL2 (BCL2 apoptosis regulator)
- OPN1SW (opsin 1, short wave sensitive)
- CD6 (CD6 molecule)
- CD19 (CD19 molecule)
- CD22 (CD22 molecule)
- CD34 (CD34 molecule)
- CDKN2B (cyclin dependent kinase inhibitor 2B)
- CYP1A1 (cytochrome P450 family 1 subfamily A member 1)
- DHFR (dihydrofolate reductase)
- FANCB (FA complementation group B)
- NR3C1 (nuclear receptor subfamily 3 group C member 1)
- GSTM1 (glutathione S-transferase mu 1)
- GSTP1 (glutathione S-transferase pi 1)
- GSTT1 (glutathione S-transferase theta 1)
- IGH (immunoglobulin heavy locus)
- ITPA (inosine triphosphatase)
- JAK2 (Janus kinase 2)
- MDM2 (MDM2 proto-oncogene)
- MME (membrane metalloendopeptidase)
- ABCC1 (ATP binding cassette subfamily C member 1 (ABCC1 blood group))
- MTTP (microsomal triglyceride transfer protein)
- MYC (MYC proto-oncogene, bHLH transcription factor)
- PBX1 (PBX homeobox 1)
- PIK3CA (phosphatidylinositol-4,5-bisphosphate 3-kinase catalytic subunit alpha)
- PIK3CB (phosphatidylinositol-4,5-bisphosphate 3-kinase catalytic subunit beta)
- PIK3CD (phosphatidylinositol-4,5-bisphosphate 3-kinase catalytic subunit delta)
- PIK3CG (phosphatidylinositol-4,5-bisphosphate 3-kinase catalytic subunit gamma)
- TRBV20OR9-2 (T cell receptor beta variable 20/OR9-2 (non-functional))
- TRG (T cell receptor gamma locus)
- TPMT (thiopurine S-methyltransferase)
- TYMS (thymidylate synthetase)
- ABCG2 (ATP binding cassette subfamily G member 2 (JR blood group))
- TBC1D9 (TBC1 domain family member 9)
- HPGDS (hematopoietic prostaglandin D synthase)
- ASRGL1 (asparaginase and isoaspartyl peptidase 1)
- ASPG (asparaginase)
- H3P10 (H3 histone pseudogene 10)

Score below 0.1, mostly text-mined (1006):
FAS, ATN1, EVPL, MTR, NUDT15, CCND1, CD33, CDK2, CSF2, CYP3A5, MPO, NRAS, RFC1, TRGC1, GGH, MRPL28, SUB1, NXT1, SLCO6A1, GSTK1, TARP, H3P9, MS4A1, CD38, HLA-DRB1,
IFNG, IL6, JAK1, MTX1, PTPN11, S100A4, SAI1, SOAT1, TNF, VEGFA, CXCR4, CNTNAP1, CASP8AP2, BCL2L11, KRT20, ANPEP, ARR3, ASIP, ASPA, C3, CASR, ABCC2, CXADR, CYP3A4, EBF1,
FHIT, HLA-A, IL7, IL15, KRAS, MDM4, MSH3, PRKAR1A, PTEN, SPG7, WT1, YY1, HRX, ATG5, NR1I3, TRIM13, ABCC4, A1CF, ROPN1L, RBM45, ASPM, CXADRP1, CDKN1A, CDKN1B, CREBBP,
CSF3, HFE, HTC2, IL7R, IL10, JAK3, KIT, PSMB6, CDR3, ABCC3, DLL1, CEP72, ARHGAP24, MIR146A, MIR196B, ACTB, AKT1, BMI1, BTG1, CASP3, RUNX1T1, CD44, CES1, EPOR, FOXO3,
MTOR, GEM, IL3, CXCL8, KIR3DL1, LEP, MCL1, MTAP, MTHFD1, NOS3, PIP4K2A, PML, RARA, SCT, SHMT1, SNAP25, STAT5A, STAT5B, TP73, IL18R1, HERPUD1, MVP, EBI3, EFS, IGF2BP1,
LEF1, NLRP2, AICDA, TMEM132D, ALL1, ABCA3, AHR, BAX, BCL6, BRAF, CALCA, CBFB, CD40LG, CDK4, CDKN2C, CTNNB1, CYP2D6, DCK, FLT1, FUT4, G6PD, GATA3, HDAC1, HIF1A, HLA-B,
TLX1, IFNA1, IFNA13, IGF1, IL2RA, IL3RA, LAMC2, RPSA, LRP1, MLLT1, AFF1, MSH2, ROR1, OGG1, PDGFRB, PTPRA, RAG1, RELA, CXCL12, SET, SMARCB1, SPP1, TRD, TERT, TGFB1,
VDR, MLLT10, PICALM, NRP1, PROM1, CCNA1, ADIPOQ, SH2B3, MERTK, SLCO1B1, ZNF521, B3GAT1, TRDJ1, TRDD3, TRDC, TLX3, RALGAPB, C19orf48P, TNFRSF13C, A2ML1, MIR100, MIR155, MIR210, MIR223, NAT1,
ABCA2, ABO, APEX1, XIAP, SERPINC1, BCL2L1, BHMT, CALM1, CALM2, CALM3, CAT, CBL, CBS, CCK, CCND2, CD80, CD79A, CDKN1C, CDX2, CEBPA, CFL1, COL11A2, COX8A, CRYZ, CYP2B6,
DAPK1, DPYD, E2F1, EIF4E, ENO2, EP300, EPHB4, ERBB2, EXT1, F2, FAT1, GATA1, GATA2, GFI1, GJB2, CXCR3, GPT, HLA-C, HLA-DPB1, HLA-DQB1, HOXA@, HOXA9, HPRT1, ICAM1, IDH2,
IGF1R, IGFBP7, CCN1, IL2, TNFRSF9, IL18, IRS1, ISG20, KDR, KIR2DS1, AFF3, LEPR, LMNA, LMO1, LPA, CD46, KITLG, MLH1, MLLT3, MMP1, MYH11, NCAM1, NFKB1, NME1, OPRK1,
PAEP, SERPINE1, PECAM1, PHF2, SEPTIN4, PRF1, MAP2K1, PRPS1, PTGS2, PTPN6, PTPRC, RAD51, OPN1LW, SRSF1, PMEL, STIL, SMARCA1, STAT1, STAT6, SYK, SYT1, TFRC, TIMP1, TLR4, TOP2A,
HSP90B2P, TYK2, UBE2I, VWF, WEE1, XPO1, MAFK, TAM, TNFSF10, BCL10, HAP1, AURKB, EEF1E1, SNAP91, ABCC5, ABCB6, ZNF197, CTCF, PACSIN2, SYNE1, PRAME, IGK, ATRAID, RTEL1, TET2,
LAMTOR1, FANCL, PCBP4, GORASP1, MARCKSL1, WNK1, WLS, TPPP2, RMDN2, BTLA, ZNF384, MIRLET7B, MIR142, MIR143, MIR17, MIR34A, MIR34B, EIF2AK4, MIR499A, POTEF, CDKN2B-AS1, MIR708, MIR1290, H3P12, ACACA,
ADA, ADM, PARP1, ADRA1A, ADRA2B, ADRB2, AEBP1, AFM, AGER, ALB, AKR1B1, ALPI, ALPP, ANXA2, ANXA5, APAF1, APC, BIRC2, BIRC5, APRT, FASLG, ASS1, ATIC, ATM, ATRX,
B2M, BCL3, BCL9, CEACAM1, BLK, BLVRB, BNC1, BMP4, BRCA1, BRS3, BTK, CA5A, DDR1, CALCR, CALR, CAMP, CAPG, CASP9, CASP10, CAV1, CAV2, CAV3, RUNX2, CD7, CD14,
CD27, CD86, TNFRSF8, CD37, CD40, CD47, CD48, CD58, CD59, CD69, CD72, CDK1, CDC34, CDH11, CDK9, CDKN2D, CD52, CEL, CEACAM8, CHI3L1, CHRM3, CHRNA4, CISH, CKS1B, CKS2,
CCR7, CNTFR, CR1, CRHR1, CSF1R, CSN2, CTLA4, CTSG, CD55, DDC, TIMM8A, DGUOK, DLX3, DMD, DNMT1, DNMT3A, DPP4, SLC26A3, DSG2, DSG3, DUSP7, E2F4, EDNRA, PHC1, EFNB1,
EGR1, ELK1, ELK3, SLC29A1, EPHA1, EPHA3, ERCC1, ESR1, EZH2, F2R, F3, F8, FABP3, FBLN2, FCGRT, FDXR, FEN1, FER, FGF2, FH, FKBP5, FOXE3, FOXO1, FLT3LG, FLT4,
FN1, FOLH1, FOS, FOSB, FUS, GAD1, GART, GAS6, GATA4, GCNT2, GDNF, GGT1, GH1, GLI2, GOT1, GPR19, GPER1, GPR42, GRIA1, GSK3B, MSH6, GZMA, H2AZ1, HAL, HDAC2,
HK1, HLA-DRA, HLA-DRB4, HMOX1, HNF4A, HOXA5, HOXB7, HOXD13, HP, HPR, HRAS, PRMT1, HSD11B2, HSPA1A, HSPA1B, HSPA1L, HSPA4, HSP90AA1, IAPP, IFI27, IFNB1, IGF2, IGF2R, IGFBP2, IGFBP3,
IGFBP4, IGL, IL4, IL6ST, IL12A, IL12B, IRF1, IRF4, ITGA4, ITGAX, ITGB2, JUN, JUNB, JUND, CD82, KCNH2, KIR2DL1, KIR3DL2, KIR3DS1, KRT7, LAIR1, LBR, LIG3, LIPA, FADS1,
LMO2, LSS, LTB, CYP4F3, MARCKS, SMAD7, MAN2A1, MAP4, MAPT, MBL2, MCM2, SMCP, MEF2D, MEIS1, MFAP1, CD99, MAP3K10, MMP2, MMP7, MMP8, MMP9, MMP14, CD200, MPST, MRE11,
MSR1, MSX1, MT-ATP6, MT-ATP8, MT-CO3, MUTYH, CEACAM6, NEDD8, NELL1, NFATC2, NFKB2, GNE, NNMT, NOTCH3, PNP, SLC11A2, YBX1, NT5E, NTRK1, OPRM1, OTC, PAM, PARN, PFKFB2, PGF,
PIM1, PLAT, PLAU, PLG, PLK1, SEPTIN5, POLD1, POU5F1, PPP2R3A, PRKAA1, PRKAA2, PRKAB1, MAPK3, MAPK8, MAP2K2, MAP2K7, EIF2AK2, PSMD9, PSME1, PTH, PTK7, PTPRG, PTX3, PVT1, MOK,
RARG, KDM5A, REL, REN, RMRP, BRD2, RRAS, S100A6, S100A8, S100A9, S100A10, CCL2, CCL3, CCL4, CCL18, CCL22, XCL1, SELE, SFTPD, SH3GL3, SLA, SLC1A3, SLC6A8, SLCO1A2, SNX2,
SOD2, SORL1, SOS1, SRD5A2, SRI, SSTR4, STAT3, AURKA, TAC1, TACR1, TAT, GCFC2, TCOF1, TRB, TEAD1, TEK, TERC, TERF1, TFR2, TG, TGFBR1, TGFBR2, THRB, TIMP2, TLE1,
NR2E1, TP53BP1, TPM3, TPT1, TTC4, TNFSF4, TNFRSF4, TXN, TYRO3, UMOD, UNG, NR1H2, VDAC1, BEST1, LAT2, WNT7A, XRCC3, XRCC4, XRCC5, ZAP70, ZBTB17, MAP3K12, PRDM2, USP7, DEK,
TFPI2, TCL1A, COIL, MLRL, H4C9, H4C1, H4C4, H4C6, H4C12, H4C11, H4C3, H4C8, H4C2, H4C5, H4C13, H4C14, NR0B2, AKR1C3, BECN1, SNX3, TNFSF13, FADD, TRIM24, CDK5R1, NR1I2,
SQSTM1, ENDOU, MBD2, SOCS3, PKD2L1, SPAG9, PIAS2, ARHGEF1, LPAR2, IL33R, MSC, CD83, KLF4, PPIG, TMPRSS11D, BAG4, TCL1B, HDAC9, HDAC4, RASSF2, KEAP1, GAB2, RBM19, P2RY14, RAD50,
LRPPRC, NAMPT, TOPORS, MSLN, SPRY1, NET1, LILRB2, TLR6, PRMT5, PFDN6, CIB1, ZNRD2, IGF2BP3, IGF2BP2, CXCR6, DCTN6, TNFSF13B, NUDC, PTGES3, TCFL5, PLK4, ZMYND11, ARPP21, NEU3, PPP1R13L,
HPSE, HCST, SMR3B, TMED10, SLC27A5, IL24, RIPK3, PIM2, WWP1, ADAMTS13, CD160, CORO1A, PTP4A3, WDHD1, PDAP1, ATF5, CILK1, BAHD1, CARD8, USP33, MPRIP, CYFIP1, SYNE2, COBL, MGA,
WWC1, PPP1R13B, SIRT1, CLCF1, PLA2G15, BCL2L13, FBXL2, LETMD1, AUTS2, PRPF31, FBXL5, TSPAN16, RNU1-1, FOXP1, AFF4, NAAA, GLS2, PCDH17, TRBV16, TRBV7-9, TRBC1, CD274, UHRF1, BLNK, TFPT,
GPR132, ERVW-1, DUOX2, TMED7, RMDN1, SPMAP2, DACT1, ZBTB7A, WT1-AS, WNT16, SCLY, GDE1, EMCN, WWOX, MAP3K20, KDM3B, ADA2, IL17D, CLIC5, TLR9, VUR, H2BC12L, SIAE, RIN2, ADAMTSL4,
UGT1A6, UGT1A1, FBLIM1, WBP1L, MOCOS, MSTO1, RMDN3, IMPACT, SYBU, ATF7IP, CNDP2, SEPTIN11, MBD5, HDAC8, ACSS2, ZC4H2, MYDGF, METTL3, DIABLO, FMN2, SPHK2, TCIM, SMYD2, PRDM9, ACKR3,
KNL1, AVEN, ZNF695, GOPC, MRPL47, BIRC6, KIDINS220, PCDH10, KLHL1, RNF213, METTL14, PRM3, BACH2, SLC28A3, IKZF5, PLEKHG2, BCL11B, CASD1, BIRC7, SLC52A2, TBL1XR1, BAALC, TSGA10, PBX4, LBH,
TCF7L1, AIF1L, BCL2L12, PARP9, SETDB2, MAGT1, ZCCHC7, ACCS, HAVCR2, ZNF382, UBASH3B, H2BC12, TSLP, LHX4, BMF, UBE2Q2, NLRP3, TADA1, EXOSC6, H4C16, MSI2, UHMK1, SLX4IP, NOL4L, CTCFL,
PWAR1, CREBRF, TMPRSS6, RASSF6, MPEG1, DLEU7, IL27, CERS6, PCSK9, NEAT1, HOXA-AS2, TMED10P1, H2BW2, BPIFA4P, DDX51, H2BC19P, CLEC4D, ADAMTSL5, ABCB5, TICAM2, MALAT1, KMT5A, BCRP2, LINC01194, MIRLET7E,
MIR125B2, MIR126, MIR128-2, MIR144, MIR150, MIR18A, MIR182, MIR185, MIR187, MIR192, MIR195, MIR200C, MIR203A, MIR206, MIR221, MIR29B1, MIR29B2, MIR99A, MIR17HG, MIR326, MIR335, MIR424, MIR425, H4C15, MIR410,
MIR502, POU5F1P3, BCRP3, RASSF10, POU5F1P4, GGTLC5P, MIR652, GGTLC3, GGT2P, GGTLC4P, MIR665, SYCE1L, MIR1206, TMED7-TICAM2, MIR663B, MIR3117, MIR2909, SNHG16, PPR1, COMMD3-BMI1, ERVK-20, ERVK-18, LOC102724334, LOC102724560, LOC107648866,
ERVK-32, LOC110806263, LINC02605, H3P17, H3P23, H3P47

Disease: Childhood Acute Lymphoblastic Leukemia
UMLS: C0023452
